Pathway: tetrahydrobiopterin biosynthesis II
Species: Mus musculus
Database: MouseCyc, ConsensusPathDB

Genes (3):
Gch1, Pts, Spr
